# NCIH1355

Organism: Homo sapiens
Source: Harmonizome dataset CCLE Cell Line Gene Expression Profiles
Set type: cell line
Association: gene-cell line associations by differential expression of gene across cell lines
Measurement: gene expression by microarray

High expression (282):
CARD14, RAB3C, TSACC, ZNF229, FAM186A, OR6A2, URB1-DT, CT83, EMC6, LOC100506172, OSGIN2, KRTAP9-9, ZCRB1, PDE4D, CSF2RA, MED11, TERB2, TBX18, CDC14C, CSTL1, TROAP, EVA1C, EID3, YBEY, ANKRD52,
URB1, RYR1, LOC285740, CLU, GPR37, BHLHE23, CHML, PDXK, OR1F2P, ADCY10, IGSF11-AS1, SNORC, TLL1, CNFN, BLOC1S1, NUDT6, SCGB1C1, HEATR5A, BCO2, SIX5, ERP29, MDN1, ADGRG7, ZSWIM2, FREM3,
VPS29, EIF4A3, LPGAT1, PCDHB13, H2BC1, TRAV26-2, C5AR2, ARRDC2, NEIL3, CCDC68, DIO3, PSTK, CYP24A1, PRDX1, TCIM, PDLIM5, LOC100506504, OCIAD1, ADGRG2, SRR, ADH5, C5orf47, RSPO3, STATH, TMEM277P,
CSGALNACT1, C1orf87, PCDHAC1, GLA, NR4A1, CCN5, PDGFRL, TGIF1, MRPS11, IL18, SCARA3, TDRP, RNFT2, CPS1-IT1, MBTPS2, FLJ41757, MAPKAPK5-AS1, INSL4, UBE2K, FGL1, TIMELESS, ICMT-DT, MPZL1, OAS1, SLC4A9,
NSAP11, BMP6, IL9, TOE1, DTD2, FPGT, SOCS6, NSUN7, CPS1, GEMIN6, FGA, LOC100507564, CFAP53, ID3, CLPTM1L, PHKA1-AS1, JARID2-AS1, FGF8, CRISPLD1, RABIF, C20orf144, ATG12, HSPA2, PTP4A1, TWIST2,
CNPY2, MARCHF2, ZNF75A, AMDHD1, CYP2C18, ZNF546, PEX39, IER5L, IFNA2, TMEM212, TMEM267, AP1S3, KCNK15, MAFK, GLP2R, SRXN1, LOC286178, IFNGR2, LGSN, PRKAG1, KIAA0319, PEX5L-AS2, DNAJC27-AS1, OLAH, MAP3K6,
CCKAR, FSTL3, LOC100505851, LOC100506870, CT62, SEC61A2, ZNF630, DRC3, ZBTB1, GRID2, ZNF274, TBC1D9, SLC30A1, RAB27B, KLHL2, PAQR5, ATP6V1E2, SAMD15, PBX4, RCCD1, SPMAP1, REX1BD, ASCC1, NPR1, ELMOD2,
PLEKHA8P1, RPE65, TARBP2, CABYR, SEC14L4, PPTC7, SCNN1D, FAABTP, PATE2, LOC100507217, SURF1, AGA, DRC10, ZNF283, AKAP5, FILIP1, PGRMC2, CELA2A, ENO3, HMGB4, PCDHB7, ZNF837, NR2C2AP, SIK1, CRB1,
CPEB2, RACGAP1, TRAV16, EFNA1, FBXO27, EXOSC10, PPEF2, PDS5A, LOC283914, RNF19B, LAS1L, SCTR, LOC100505592, NAF1, KRTAP3-1, GRIK1-AS1, GINS4, LOXHD1, TUSC7, CIMIP4, CCDC17, SPAG7, GPS2, PALMD, DEFB1,
CHST9, MED18, IQCN, TMEM11, OR1A1, PPBP, UBE2U, LINC02875, MEIOC, RLN3, TCTN1, NUP107, COX8C, APEX2, YIPF6, LOC90784, ALDH3A1, CLCF1, TMEM138, MYG1, AVPI1, FUCA2, KERA, C12orf42, OTX1,
JUND, NUPR1, ZNF575, LOC100506371, PTRHD1, COQ10A, OAZ3, PCDH15, CASC15, FOXC1, HCCS, CORO6, LIAT1, MESP1, SMAD2, PFN4, CFAP57, NPAS4, NXF5, LINC00319, RTTN, FKBP2, SEMG1, ANKRD13C-DT, CYP4F2,
TRMT1L, ZNF232, GSR, PTRH1, PPP3R2, CIRBP-AS1, TMEM205

Low expression (294):
BTBD6, GK2, OR11A1, IL27, ACOT8, AMPD3, FLT3, IPO5, KRTAP3-3, FN3K, HDAC10, RNF208, ARAP1, LOC100506526, LOC100506679, ARMH4, CPB2, FBXL8, RGS4, ARFGAP2, FER1L6-AS1, KNCN, SLC39A2, MOB2, LRRC55,
CALCR, CHGB, CCDC81, ZMYM2, IL12RB2, COPB1, DRC4, DAGLA, MPHOSPH8, ANKRD13A, GLIPR1L1, ING4, MORN3, SI, ZMYM5, LNX2, CHADL, PSPC1, GSTP1, PABPC1L, SLC6A11, AMOT, GATD1, GABRA6, NUDCD3,
ZNF408, CYSLTR1, LOC100128374, ZCCHC18, GBA2, SAT2, NELFCD, LOC100505555, MFSD2A, TMEM59L, MRGPRG-AS1, CD19, ARFIP2, MADD, LOC100507283, PNMA8B, CDYL2, PRKAG3, C3orf49, ZSWIM3, OR7C2, TJP2, ARHGEF7, SERPINA9, DCUN1D2,
TLX1, SELENOH, SLC41A3, PPM1H, APOA5, TMPRSS13, EDN2, CPNE1, ACSS3, PAN3, DGLUCY, TNIP3, NALF1, TIMM10B, USP47, WIPI2, GP9, SMTNL1, CYB5D1, NAP1L4, SELP, GOLPH3L, ZNF275, ZMYND8, FBXO38,
THOC2, PHRF1, SEPTIN4, SPPL2C, INTS15, SNAP25, UCHL3, KLK7, COG6, STK11, RDH8, UBL3, CKAP5, ICAM5, LINC00163, IFI27L2, NLK, KLRD1, CA7, PIK3C2G, ITGAL, RTF2, TOLLIP, SLC35G3, COG3,
ANKRD24, THRA, SYT8, LAMP5, FIS1, MEGF11, SLURP1, MTG2, PDS5B, CPXM1, RAB20, GID8, ZDHHC13, LIN7C, NUDT10, PML, ORMDL3, ATG13, LOC283194, ARHGAP1, NSG1, HOXD1, CCSER1, UNC5C, SSH1,
PI4KA, MKRN1, DNALI1, ATP13A5, SIGLEC5, TTC29, HSD17B8, ADAMTS12, ESR2, ANKS4B, DIDO1, ZNF451, GMEB2, RCVRN, CNR1, TPP2, PIK3R1, LRRC37A5P, SYNCRIP, CARS1, MCCC1, FHL3, ATAT1, TSG101, TMEM151B,
MRPL4, GBP2, CCDC88B, ANO7, DISC1, OR8D2, CST5, LINC00687, CNTN5, TMEM121B, LOC100422737, PDPK1, PLEKHA2, MICU2, VAPB, KCNJ9, RGS18, SLU7, FOXD2, CYP27A1, PLEKHO2, USF3, LINC00851, BAHCC1, USP30,
ST8SIA5, CSMD3, CCL1, ZSCAN1, CPAMD8, AMBRA1, CDC16, TAS2R41, MED16, PROSER1, NFATC4, SPTY2D1, HBG2, VMA22, CRLF1, CMTM1, MTURN, FAM110D, PTPN1, OSBPL2, MICAL2, VILL, DIS3, C20orf204, LRRC72,
SLC22A24, VPREB1, BTBD8, LAIR1, ENOX2, KLC4, DGKZ, PEX16, TRAV8-6, MOBP, ZNF710, DNAJC5, BARX2, C20orf141, SH3BP2, PHLDB1, GP2, KTI12, CARS2, AKAP11, BET1L, C1QTNF1, CELA1, STK24, KRT83,
UPK2, SMARCA4, F10, SLC23A1, UBA7, CHST5, CTR9, SYT15, EIF4G2, GRAMD2A, TMEM9B, CSTPP1, CPA5, OR2W1, SLC13A2, ERP44, ADGRG3, UCKL1, ATP11A, GALNT9, UBE2QL1, GPR143, TFDP3, PLXNA3, WDR27,
PCDH12, GAS2L2, RFXAP, CELF1, CXXC5, C3orf36, TMEM176A, CPA1, CST6, FHIP1B, BDKRB2, LINC02905, SPEG, MAPK8, ANKHD1, PPP1R14D, CELA3B, LOC100505570, IGF2BP2
